# Vmn1r58

Organism: Mus musculus
Source: miEAA, miRTarBase mature

microRNAs (7):
- mmu-miR-3108-5p
- mmu-miR-1930-5p
- mmu-miR-1251-5p
- mmu-miR-212-5p
- mmu-miR-296-5p
- mmu-miR-136-5p
- mmu-miR-1b-3p
